# EIF2B2

Organism: Homo sapiens
Source: Enrichr library BioPlex 2017
Set type: proteins that physically interact with the named protein or belong to its complex
Resource: http://bioplex.hms.harvard.edu/

Genes (26):
- PTGER3 (prostaglandin E receptor 3)
- SYT1 (synaptotagmin 1)
- B3GALNT2 (beta-1,3-N-acetylgalactosaminyltransferase 2)
- GYPB (glycophorin B (MNS blood group))
- CA14 (carbonic anhydrase 14)
- SIGLECL1 (SIGLEC family like 1)
- EFNB2 (ephrin B2)
- EXOG (exo/endonuclease G)
- STX12 (syntaxin 12)
- ENPP1 (ectonucleotide pyrophosphatase/phosphodiesterase 1)
- GPR183 (G protein-coupled receptor 183)
- OPN3 (opsin 3)
- GOLM1 (golgi membrane protein 1)
- EIF2B5 (eukaryotic translation initiation factor 2B subunit epsilon)
- EIF2B3 (eukaryotic translation initiation factor 2B subunit gamma)
- SLC60A2 (solute carrier family 60 member 2)
- VTI1B (vesicle transport through interaction with t-SNAREs 1B)
- NECTIN4 (nectin cell adhesion molecule 4)
- UBB (ubiquitin B)
- SLC27A2 (solute carrier family 27 member 2)
- EIF2B4 (eukaryotic translation initiation factor 2B subunit delta)
- EIF2B1 (eukaryotic translation initiation factor 2B subunit alpha)
- SLC10A7 (solute carrier family 10 member 7)
- VAMP3 (vesicle associated membrane protein 3)
- UBA52 (ubiquitin A-52 residue ribosomal protein fusion product 1)
- EPHA1 (EPH receptor A1)
